# EIF3C

Organism: Homo sapiens
Source: Harmonizome dataset Pathway Commons Protein-Protein Interactions
Set type: interacting protein
Association: protein-protein associations from low-throughput or high-throughput protein-protein interaction data
Measurement: association by data aggregation

eukaryotic translation initiation factor 3, subunit C.  (NCBI Entrez Gene Database, 8663)

Genes (1404):
ATAD3A, NQO2, RPLP1, PYCR1, PRRC2A, CHERP, HNRNPH1, ECI2, EMG1, SMU1, RPS6KA3, ABT1, CARM1, MVP, SNRNP200, SRSF6, BUD23, MRPL9, CTSD, ALDH3A2, WDR6, HBG2, CORO1C, RBM22, PPP1CA,
RAMAC, TUBB3, POLR2D, HNRNPAB, HNF4A, PRPF4, YBX3, DDX17, ATP5F1C, NAPA, RPS25, SYMPK, RBM42, TFPI, FLII, VTA1, GTPBP10, CHAF1A, ILF3, EIF3H, FUBP1, TFB2M, RPS18, PPID, AP2A1,
MEMO1, PSMB6, AP2M1, GNAL, PYCR3, CCT4, ZRANB2, RPL23A, KRT4, H3-3A, KRT80, CELF1, IPO7, XPO1, EIF4A3, WDR36, KRT6A, RPS29, ESYT2, ACP1, SLC3A2, CCT8, ARPC5, ANKHD1, RPS16,
HSD17B4, NOC2L, PSMC3, LYZ, H2BC7, NUDT21, API5, PUM3, GSTP1, PNO1, FSCN1, ESF1, HSPD1, EIF2B3, PARP4, HACD3, PPT1, SMARCAL1, MET, MDN1, XPO5, NUCLEOLIN, SYNCRIP, PRDX6, TJP2,
GNA13, KRT2, PPP1CC, CLTA, PPP2CB, KRT15, SUPV3L1, KHSRP, LARP1, DARS2, PDHX, RAC2, RPL6, UTRN, PAICS, RPS10, RPLP0, ARF5, TFG, CNP, RPL36, GTF3C1, NELFB, XRCC5, PSMD11,
HNRNPU, ATP5F1A, HNRNPM, EIF4A1, EIF4E, ADAMTSL4, FLG2, TRAPPC2, GTF3C4, LIN7C, GANAB, DDX56, HNRNPK, HDAC5, ABCD3, AIMP2, HMGA1, SRPRA, RANGAP1, APBA2, XAB2, MRTO4, POLR1G, S100A8, EIF3M,
ANXA1, H1-3, EXOSC6, FMR1, FARP1, HBE1, LONP1, PRPF6, CAD, HNRNPA1, DUS3L, NFU1, RPS6KA1, EDC4, SUMO2, VCL, ATIC, FAR1, ACACA, RTRAF, GPRC5A, SRSF5, ATP6AP2, TIAL1, NTPCR,
KIFC1, EGFR, NKX1-1, CHCHD3, PSMC4, TUBA4A, KRT8, SUPT4H1, MOV10, RAP1B, PEG3, TFAM, ANKZF1, MYL6, HMGB2, CPSF2, NCAPD3, MRPS18C, LYPLA1, PPP1R10, USP20, MSN, POLRMT, DIAPH1, AIMP1,
PIK3R2, FLAD1, GTPBP1, PSIP1, XRN2, DSC1, PBXIP1, PPIL4, AKAP1, EIF3E, ASNS, NONO, PSMD2, YWHAZ, PRRC2C, PPP1CB, NUSAP1, PUS7, TOR1AIP2, NOP9, TCERG1, KRT19, NUP205, SLTM, MRPL11,
U2AF2, ABCE1, HS2ST1, PIN1, ACTN4, AZI2, HSPA5, CLPB, EEF1D, MIF, COL17A1, PKM, RPL18, CALM1, LRRC47, PRP4K, EPRS1, PHF3, FBL, MRPS12, NOP14, PLEKHA7, HNRNPUL2, EIF4G2, SIK3,
PSMC1, RAD17, EIF3B, HKDC1, NAT10, RBBP4, ACLY, BCAP31, LMNB1, ZNRD2, MAP4, CAPNS1, RPS24, ACOT9, DDX55, LARP1B, HP1BP3, FN1, PRKCD, MRPL19, PRKCI, PKP3, EXOSC10, POLR2I, CCT5,
DDX42, TSN, KRT16, BMS1, PSMC2, STON2, RPS14, RPS6, CAVIN1, THBS1, TNIK, CAT, THOC2, HBZ, SMAD9, MTREX, YTHDF2, PLOD1, HSPE1, NUP153, AHNAK, FHOD1, SEC61B, ACSM3, NARS1,
ELAVL1, ACTR3, LIMA1, LRRC59, NAP1L1, ENO1, ESD, QARS, ITGA4, IPO5, TNK1, DAP3, SUB1, USP39, RPL7A, ZNF326, SRRT, SLC2A1, MCM5, POLR2C, PAM16, SRSF2, ARRB1, H1-2, SCAF11,
MAP2, ACTC1, PSMB4, SAR1B, SMARCC1, ANAPC1, NOC4L, RBM15, SEM1, SNRPD1, THUMPD1, SNRPA, CHLSN, RPL36A, SMG6, SRP14, PARP1, CSNK1A1, EML3, AGBL1, FLOT1, TOE1, EPS15, TP53, RPS6KA4,
POLD1, RPL21, RAB5C, TRA2B, SMCHD1, DRG1, KPNB1, RPS3, SIK2, HIP1R, UPF1, ANP32A, STMN1, TBKBP1, DBN1, MRPS35, MYH9, QKI, IKBKE, BICD2, EIF4G1, PPIG, NUP155, CPSF1, IGF2R,
KRT9, NELFE, PRKAA1, MSH6, LRPPRC, TAGLN2, NFAT5, MARS1, ALKBH5, USP3, ZYX, SF3B3, CNOT1, LAMA5, DHX16, GART, PLK1, NUP93, DAZAP1, SRSF1, CFAP410, PTK2B, RECQL, EXOSC4, SHMT2,
HDLBP, PSME3, MRPS27, PPIH, PFDN1, UBE2M, PSMC6, TNPO1, POLR2B, SLC25A3, FEN1, NUFIP2, SNRPB2, EPB41L1, AURKB, CUL3, SF3B2, GTF2B, NOP2, PUM1, GPKOW, MYO18A, RAB35, IFI16, PRKAB1,
SERPINB12, CPSF3, GOLGA2, HSPB1, PLEC, MTHFD1L, RPL12, MRPS23, HSPH1, TBC1D15, RPTOR, PRRC2B, TBK1, SSRP1, COPB2, PUS1, GAPDH, NOLC1, TMED10, KRT5, AURKA, SNIP1, CELF2, POLR3D, VARS2,
TLN1, LRP1, ZC3H11A, NUP188, PHGDH, SEC31A, FER, HMGB1, E2F1, GVINP1, IDH3A, CD2AP, SLC1A3, LYAR, KIF2C, CCNT1, HBA2, POLR2E, DDX18, XRCC1, YBX1, HSP90AB1, DDX1, MAGT1, MRPS18B,
IDS, RBM14, SNX3, GTF3C2, RAD50, CKAP5, COPE, AKR7A2, NPM1, ASCC3, SRPK1, S100A9, RPL13A, DDX20, KRT78, PSPC1, AARS1, TUFM, TTLL12, RANBP1, CHTF18, ZC3H15, SQSTM1, PDHA1, DYNC1LI2,
MRPL40, TSLIG3B, RXRB, RPN2, PFN1, NIP7, POLE4, IGHG1, DNAJC7, CCT6A, RPS15A, AP2B1, LSM1, RAD21, TANK, EML4, SART3, VCP, COPB1, TTN, EWSR1, RPL35, TSLIG3A, DNAH1, CKAP4,
ACOX1, EMD, RBM12, LGALS1, H4C6, SF3A1, PIP4K2A, IGSF8, DIS3, PPP2R1A, PTPN11, PRKACA, ICAM1, CAPRIN1, FIP1L1, HARS1, ABCF1, MRPS11, MAPK6, SF3B5, CDK3, ATP5F1B, DDX21, PEG10, HSDL2,
HNRNPDL, TRPS1, CNBP, COL8A1, MACROH2A1, CPSF7, RACK1, EIF1AX, ITGB4, PSMB2, TRIM25, SCAP, PLCD3, EIF3L, KLB, RBM39, SMARCA4, ME2, RPP30, AKAP8, RFC4, RPL22, RPS15, EEA1, EIF3D,
ARHGEF2, EEF1E1, AHCY, U2SURP, RFC1, CHD3, UHRF1, H3-4, RFC3, C1QBP, DDX50, MCM2, PRPF19, MRPS17, RPS11, CDK2, DHCR24, TDRD5, UBAP2L, ARG1, CCDC86, IGF2BP1, HADHB, CFL1, CSTF2,
CRKL, RPL26L1, YBEY, RIMBP2, HSD17B10, UCHL3, MRPS16, CIRBP, VCAM1, RPS3A, SGPL1, SLC25A5, GNL2, TUBA1A, RRM2, PRKAG2, DHX15, NOA1, CCT7, PCM1, INPPL1, GRWD1, LSM6, NME2, LDHB,
EPS15L1, CSNK2A2, COPA, SNRPA1, MDH2, MYO1C, HNRNPH3, TUBB6, PSMD9, DHX36, POLR1C, GNAI3, ANXA6, CSNK2B, PABPC4, LARS1, SEPTIN2, GTF2I, ASCC2, SDAD1, RPL5, ITGB1, MLEC, MARK4, DNAJC13,
SNRNP70, AGRN, FOXC1, POLDIP3, LSM3, DNAJC9, PPA1, STAT5B, GTF3C5, SLIRP, RPL32, MACF1, SEPTIN9, RPS2, RPL4, DDX23, BYSL, ATP5PD, CYCS, IST1, VIM, RPS12, TFRC, RPP38, GOLGB1,
EBNA1BP2, RPL3, CLIC1, MYBBP1A, RPS6KB1, FLNC, IMMT, DST, SPATS2L, DYNLL1, MELK, RASAL3, CALR, GOLGA7, NQO1, ERLIN1, LIG3, RBBP7, DSG1, DHRS2, HNRNPF, CD81, DDOST, MAP1S, NUDC,
LAMB2, PTGES3, EEF2, SRSF11, MRPS15, RPLP2, HADHA, KRT10, ATXN2L, PHB2, KRT6B, RPL26, RPL35A, MRM1, LIMD1, RPS17, MCL1, PIM1, GYS1, RPA1, EPN1, RPL15, RGPD6, DHX8, CHMP4B,
PARN, KRT77, MICU2, LSG1, KPNA2, SUPT5H, PELO, GRB7, MAP7D1, PSMA2, NSRP1, RPS13, EIF3F, TUBB4B, KTN1, SART1, PPL, UBA52, FBXO22, SCAF4, HMGB3, SF1, H1-10, CAMK2D, PSMD12,
EXOSC5, TNK2, RPL8, TARS2, UBC, PDIA4, GALK1, ARHGEF12, SNRPC, DCD, NELFA, ZC3H4, FKBP4, DOHH, FLNB, PDIA6, FNIP1, NOB1, RPS20, KRT1, EIF3J, CCDC124, NUAK1, EIF3I, GNAI2,
RPS4X, PKLR, AKAP9, RUVBL1, SUMO3, PRKCSH, SF3B1, EIF4B, HPSE, YARS1, KCTD12, CHMP2A, SURF4, LUC7L3, TARDBP, PUF60, NAA38, CDC42, VAPA, SARS1, ACADM, DDX3Y, EIF3K, SEPTIN7, CBR3,
CACYBP, RAVER1, TTC9C, NUMA1, MYO1A, TRIM29, G3BP1, SLC27A2, UTP3, SF3A3, SDHA, DDX39B, VDAC1, SRSF3, CCAR1, ALYREF, PMVK, POLD3, HBG1, STK4, RRP12, PKN1, ANKRD17, RCN1, NIPSNAP1,
TARS1, CSNK2A1, CSTF1, MICU1, LAD1, N4BP3, SRSF4, PCBP1, ASAH1, IARS1, SYK, LSM12, PRKAA2, TJP1, RPS27, RPL13, HSPA9, YES1, DECR2, P4HB, NDUFA2, PHF5A, SPR, ZCCHC3, ARPC3,
MRPS7, HEXIM1, C19orf53, PRKCA, DDX5, MSH2, CSTF3, RFC5, KARS1, PSMA3, HDAC6, MTOR, FUBP3, HSPA8, PSMD3, DYNC1I2, RCC1, DLAT, POLE, PSMD13, SSR4, RPL27, NOC3L, MARK3, EEF1G,
SCRIB, PRMT1, LSM7, APOE, DYNC1LI1, NAP1L4, AQR, CTSB, HARS2, HNRNPL, H1-1, CALD1, MRPL48, PSMA7, RALY, TAF15, MACROD1, GUF1, UBL5, APOB, PRMT5, POP1, U2AF1, ARFGEF2, SYTL4,
GPT2, PABPC1, CRYBG1, CTSH, EPPK1, RPS5, PSMA5, SSBP1, CAMKK2, ATP5PO, PLOD3, CWF19L1, MCM4, POLR2H, UBB, CHD4, MARCKS, RPL10, NOP56, TOP1, SNU13, PCBP2, PUM2, RPL7, MCM3,
TOMM34, TRAP1, DPY30, TMED9, MAP3K11, ALB, ZFP91, CCDC88C, ALDH18A1, PSMD7, A1CF, EIF4ENIF1, FASN, MRPS9, TUBA1C, VAMP8, DTYMK, SMARCA5, PRDX3, PTBP3, EEF1A1P5, ECPAS, SF3B4, DNAJC10, MRPL12,
ATP5ME, YWHAB, SSB, PRDX1, PTBP1, TOP2A, PRDX2, ACTR2, RAC1, NXF1, HSPA1B, YWHAQ, EIF2S1, PI4KA, RPL19, ATP5PB, RSL1D1, MAP1B, PRPF31, GP1BB, PTRH2, RPL18A, COASY, SNRNP40, STOM,
CAPN1, YWHAE, PPIA, MARK2, LSM14A, CDK2AP1, GSN, WDTC1, CD4, PDCD10, EIF2S3, RFC2, PGD, DDX6, GNB1L, MAPK14, TGM3, PDPK1, EIF1, IGF2BP3, FECH, DKC1, DYNC1H1, PIGK, JUP,
IMP3, SOX15, MRPS26, RTCA, HNRNPA2B1, ATAD3B, PFDN2, YTHDF3, RARS2, DNM2, APEX1, AGFG1, ESYT1, GTF2E1, SNRPD3, PTCD3, EIF3A, KIDINS220, SPTAN1, MYH10, RPS7, NUDT16, KCNAB2, GEMIN4, LGALS3BP,
SERBP1, RPL11, NXN, BCAS2, ACTB, OSBPL3, KRT17, FLNA, EIF2S2, MRE11, CPT1A, MAP4K4, MME, RBM19, SREK1, MPG, NAA15, PSMD4, MYL12A, POP4, GAK, PSMD1, ARPC4, DDRGK1, RTCB,
ADD3, DECR1, STK3, CBL, IK, RPL37A, RPS4Y2, KRT7, PRKAB2, RPL27A, CSE1L, EIF5B, RPS19, UBD, GTPBP4, SNRPF, MRPL18, MPHOSPH10, PSMA6, ACAT1, BLVRB, MDM2, METTL1, HDAC1, LSM2,
HNRNPA3, VBP1, ACO2, SMC2, RPL38, RUVBL2, PAFAH1B3, RBM3, LUC7L2, PRKAG1, COXFA4L2, STK33, ABCC1, VDAC2, ILF2, SF3A2, ZNF787, MOGS, KCNAB1, TUBB, GLRX3, RNMT, RANBP2, MRPL2, FERMT3,
KHDRBS1, UTP23, SRSF9, PSMA4, LSM4, RPL31, DDX28, RPL17, VAPB, GOLGA1, TMEM109, PRKDC, KRT14, TRMT2A, GPATCH4, CPSF6, TRIM28, SEC24C, NEURL4, OSBPL6, PSMC5, FXR1, EIF6, NACA, PCMT1,
CSDE1, CCT3, VASP, THRAP3, MRPS31, NMT1, GSTK1, ADGRB1, ITSN2, RCC2, HERC2, SRP9, HNRNPD, TMPO, HNRNPA0, UTP18, PABPN1, GADD45GIP1, UBE2NL, VDAC3, DHX38, RBM27, TUBA1B, POLR1A, UCK2,
SUN2, SPTBN1, HIP1, DDR1, FASTKD2, GMPS, MARK1, SNRPE, DSP, SRSF7, RPS23, MED1, RPS4Y1, GEMIN5, ZNF770, GNL3, IMPDH2, SMC4, PFKP, ULK3, RRBP1, FLCN, RPL14, BMP2K, AP2S1,
EFTUD2, LCK, PICALM, ANXA2, RBM4, PNP, DDX3X, SACK1H, ITGA5, RPS21, RAB10, BUB3, PRPF8, RPSA, ARL2, EIF4EBP1, HNRNPUL1, RAN, XRCC6, TOX4, ATP5F1D, NOP16, SUCLA2, NUP210, USP10,
YARS2, MRPL41, TIA1, CALCOCO2, NELFCD, HSP90AA1, MRPS14, LUC7L, AFDN, AUH, RRS1, CBX3, PPIL1, ASPH, ATP2A2, EIF3G, H1-5, PSMD6, KRT73, ARRB2, MRPS28, LMNA, ALMS1, CDC5L, EPB41,
EIF4A2, MRPL15, DBR1, G3BP2, POP5, PRPF3, RPL23, TXN, PSMB1, AAK1, MPO, EZR, IQGAP1, TPR, EHHADH, KRT18, CAVIN3, SFPQ, STAU1, KRT13, DARS1, COLGALT1, MAPK8, S100A7, AK2,
UBR4, PDCD6IP, RPL10A, HNRNPLL, CHCHD1, RAP2B, POLD2, EIF5, EEF1B2, PLRG1, CDK1, EIF4G3, PHB1, HSP90B1, ERH, H1-4, POLR3A, HRNR, DDX47, RPS28, SMURF2, TP53BP1, ZCCHC8, PUS7L, NOM1,
CCT2, TYSND1, TCP1, RPN1, PES1, FUS, SDCBP, SRPRB, ACTL6A, SEC31B, SRM, CTNND1, MCM6, CTCF, ETF1, RBM10, HEXIM2, NME1, BCLAF1, PSMA1, CAPZB, IFT122, MTDH, ASF1A, MAPK1,
MTHFD1, RPL28, NDUFS1, DDX27, DIMT1, HK2, AIFM1, MGME1, HNRNPR, S100A10, NSUN2, ANAPC2, FARSB, MATR3, STRAP, SNRPD2, GSK3B, TADA2A, RPS26, PTPN23, RPL30, MRPS2, EIF4H, RBM17, SAFB2,
ZC3HAV1, CAMK1D, ASF1B, MYL4, H2BC13, APRT, CAMK2G, GRB2, MRPS34, KIF2A, HEATR1, TSR1, USP7, FGFBP1, CLTC, LARP4B, DOK1, DDX54, RBM26, HSPA4, HMOX2, FAM120A, DDB1, STK10, NARS2,
HNRNPC, RPS6KA6, MBNL1, EIF4E2, TRMT61A, PDHB, TRMT112, RPL24, SND1, NUP214, DHX9, LARP4, RPL37, YWHAG, TMED2, DDX46, IGF2BP2, TMEM214, SYNE1, RBMX, RPS8, ACOT8, PKN2, PNPLA6, POLE3,
GCA, POLR3C, VARS1, MTFMT, DLST, ZFR, UTP14A, RPS9, NDUFS3, GCN1, RARS1, AAGAB, BUD31, LDHA, MCM7, DHX30, TECR, NOP53, POLR2A, HTATSF1, DNMT1, UFL1, PECR, SDHB, HEBP1,
BOLA2, TRMT6, PGAM5, GSK3A

Link: http://www.ncbi.nlm.nih.gov/gene/8663
